Paroxysmal Atrial Fibrillation
Homo sapiens, Rat Genome Database disease ontology annotations

A sudden onset and/or short duration of an abnormal cardiac rhythm that is characterized by rapid, uncoordinated firing of electrical impulses in the upper chambers of the heart.

Identifier: DOID:9007614
Synonyms: intermittent atrial fibrillation; PAF; paroxysmal atrial fibrillations
Parent terms: is a atrial fibrillation
Evidence codes: IAGP association of genotype and phenotype; IEP expression pattern

Genes annotated directly (6):
- RYR2 (ryanodine receptor 2): IAGP from ClinVar PMID:25741868
- ALB (albumin): IEP PMID:16869456
- MFAP5 (microfibril associated protein 5): IAGP from ClinVar PMID:25741868
- PKD1L1 (polycystin 1 like 1, transient receptor potential channel interacting): IAGP from ClinVar PMID:25741868
- CTNNA3 (catenin alpha 3): IAGP from ClinVar PMID:25741868
- TCF21 (transcription factor 21): susceptibility, IAGP PMID:35601004
